# Prolapsed Lumbar Disc

Organism: Homo sapiens
Source: Harmonizome dataset DisGeNET Gene-Disease Associations
Set type: disease
Association: gene-disease associations curated from genetic association studies
Measurement: genetic association by data aggregation from genome-wide association and other genetic association studies

Genes (68):
- CASP3 (caspase 3)
- MARCHF1 (membrane associated ring-CH-type finger 1)
- AMH (anti-Mullerian hormone)
- IL21 (interleukin 21)
- IL37 (interleukin 37)
- VDR (vitamin D receptor)
- MFAP1 (microfibril associated protein 1)
- MT-CO2 (mitochondrially encoded cytochrome c oxidase II)
- MMP1 (matrix metallopeptidase 1)
- ALDH2 (aldehyde dehydrogenase 2 family member)
- CASP9 (caspase 9)
- ELN (elastin)
- IL10 (interleukin 10)
- AGER (advanced glycosylation end-product specific receptor)
- TNFSF11 (TNF superfamily member 11)
- AKT2 (AKT serine/threonine kinase 2)
- PTK2B (protein tyrosine kinase 2 beta)
- CHRNA3 (cholinergic receptor nicotinic alpha 3 subunit)
- IL2 (interleukin 2)
- ASIC3 (acid sensing ion channel subunit 3)
- FBN1 (fibrillin 1)
- MOK (MOK protein kinase)
- IL17A (interleukin 17A)
- ADAMTS3 (ADAM metallopeptidase with thrombospondin type 1 motif 3)
- ABCB6 (ATP binding cassette subfamily B member 6 (LAN blood group))
- MMP9 (matrix metallopeptidase 9)
- IL1B (interleukin 1 beta)
- NGF (nerve growth factor)
- IL22 (interleukin 22)
- BSCL2 (BSCL2 lipid droplet biogenesis associated, seipin)
- CHRNA5 (cholinergic receptor nicotinic alpha 5 subunit)
- THBS2 (thrombospondin 2)
- GAP43 (growth associated protein 43)
- FAS (Fas cell surface death receptor)
- IL1RN (interleukin 1 receptor antagonist)
- STOX1 (storkhead box 1)
- IFNG (interferon gamma)
- MTOR (mechanistic target of rapamycin kinase)
- IGF1 (insulin like growth factor 1)
- IL1R1 (interleukin 1 receptor type 1)
- AKT1 (AKT serine/threonine kinase 1)
- BDNF (brain derived neurotrophic factor)
- APRT (adenine phosphoribosyltransferase)
- FBN2 (fibrillin 2)
- KIAA1217 (KIAA1217)
- CDKN2A (cyclin dependent kinase inhibitor 2A)
- GDF5 (growth differentiation factor 5)
- STAT3 (signal transducer and activator of transcription 3)
- IL1A (interleukin 1 alpha)
- COL11A1 (collagen type XI alpha 1 chain)
- IL33 (interleukin 33)
- IL6 (interleukin 6)
- IL23A (interleukin 23 subunit alpha)
- PDE2A (phosphodiesterase 2A)
- EYS (EGF-like photoreceptor maintenance factor)
- TNF (tumor necrosis factor)
- LIF (LIF interleukin 6 family cytokine)
- OPRM1 (opioid receptor mu 1)
- FGF1 (fibroblast growth factor 1)
- FTH1 (ferritin heavy chain 1)
- CXCL8 (C-X-C motif chemokine ligand 8)
- ADAMTS4 (ADAM metallopeptidase with thrombospondin type 1 motif 4)
- FASLG (Fas ligand)
- PTGS2 (prostaglandin-endoperoxide synthase 2)
- ACAN (aggrecan)
- MMP3 (matrix metallopeptidase 3)
- MMRN1 (multimerin 1)
- COMT (catechol-O-methyltransferase)

Link: https://www.disgenet.org/browser/0/1/0/C0281899
